# Ehlers-Danlos syndrome spondylodysplastic type 2

Organism: Rattus norvegicus
Source: Rat Genome Database disease ontology annotations
Evidence codes: ISO sequence orthology

An Ehlers-Danlos syndrome that is characterized by aged appearance, developmental delay, short stature, craniofacial disproportion, generalized osteopenia, defective wound healing, hypermobile joints, hypotonic muscles, and loose but elastic skin and has material basis in compound heterozygous mutation in the B3GALT6 gene.

Genes annotated directly (3):
- B3galt6 (Beta-1,3-galactosyltransferase 6): ISO from OMIM; ISO from ClinVar PMID:10862081; ISO from ClinVar PMID:23664117
- B4galt7 (beta-1,4-galactosyltransferase 7): ISO from ClinVar PMID:10473568; ISO from ClinVar PMID:1221956; ISO from ClinVar PMID:15211654
- Pex10 (peroxisomal biogenesis factor 10): ISO from ClinVar PMID:10862081

Identifier: DOID:0050802
Synonyms: EDSP2; EDSSPD2; Ehlers-Danlos syndrome, progeroid type, 2
Parent terms: is a autosomal recessive disease; is a Ehlers-Danlos syndrome
